Organism: Homo sapiens
Source: Harmonizome dataset GO Biological Process Annotations 2025
Set type: biological process
Association: gene-biological process associations from curated gene annotations
Measurement: association by literature curation

Genes (347):
ABCA3, ABCB6, ABCC4, ABLIM1, ABLIM3, ACTR2, ACTR3, ADAMTSL4-AS2, AHI1, ALKBH5, ALPK1, ALPK3, AMBRA1, AP1B1, AP1G1, AP1M1, AP1S1, AP1S2, AP1S3, AP3B1, AP3D1, AP3M1, AP3S1, AP3S2, AP4M1,
AREG, ARF4, ARL13B, ARL3, ARL6, ARMC9, ASAP1, ATAT1, ATG10, ATG101, ATG12, ATG13, ATG14, ATG16L1, ATG16L2, ATG2A, ATG2B, ATG3, ATG4A, ATG4B, ATG4C, ATG4D, ATG5, ATG7, ATG9A,
ATG9B, ATP2A2, ATP6V0D1, ATP6V1D, AVIL, B9D1, B9D2, BBIP1, BBS1, BBS2, BBS4, BBS5, BBS7, BBS9, BECN1, BECN2, C2CD3, CAPRIN1, CC2D2A, CCDC15, CCDC28B, CCDC57, CCDC66, CCNO, CD34,
CDC14A, CDC14C, CEP126, CEP131, CEP162, CEP164, CEP19, CEP20, CEP250, CEP290, CEP41, CEP70, CEP83, CEP89, CFAP161, CFAP20, CFAP221, CFAP298, CFAP43, CFAP47, CFAP53, CFAP54, CFAP58, CFAP70, CHMP1A,
CHMP1B, CHMP2A, CHMP2B, CHMP4B, CHMP4C, CHMP5, CHMP6, CHMP7, CIBAR1, CIBAR2, CILK1, CORO1A, CPAP, CPLANE1, CPLANE2, DCDC2, DISC1, DNAAF1, DNAH5, DNAI2, DNMBP, DRC2, DYNC2H1, DYNC2I1, DYNC2I2,
DYNLT2B, DZIP1, DZIP1L, EHD1, EHD2, EHD3, EHD4, ELAPOR1, EMC6, ERICH3, FAM149B1, FAM161A, FBF1, FBXW8, FHDC1, FLNA, FMR1, FNBP1L, FOXJ1, FUS, FUZ, FXR1, GABARAP, GABARAPL1, GABARAPL2,
GALNT11, GORASP2, GSN, HDAC6, HGS, HOATZ, HPS1, HPS3, HPS4, HPS5, HPS6, HYLS1, IFT122, IFT140, IFT172, IFT20, IFT22, IFT25, IFT27, IFT38, IFT43, IFT46, IFT52, IFT54, IFT56,
IFT57, IFT70B, IFT74, IFT80, IFT81, IFT88, INTU, IQCB1, IQUB, IRGM, IST1, JMJD6, KIAA0586, KIAA0753, KIF24, KIF27, KIF3A, KIF3B, LIAT1, LINC02610, LSM14B, MACIR, MAP1LC3A, MAP1LC3B, MAP1LC3B2,
MAP1LC3C, MCIDAS, MICALL1, MKKS, MKS1, MVB12A, MVB12B, NEK1, NME8, NOTCH1, NPHP3, NSFL1C, NUDCD3, NUDT19, OCRL, OFD1, PACS2, PARVA, PCM1, PCNT, PDCD6IP, PIBF1, PIK3C3, PLA2G3, PLK4,
POC1A, POC1B, PRICKLE1, PSPC1, PTGES2, PTPDC1, PTPMT1, PTPN23, RAB11A, RAB14, RAB17, RAB19, RAB1A, RAB1B, RAB23, RAB32, RAB33A, RAB33B, RAB34, RAB35, RAB38, RAB3IP, RAB43, RAB7A, RAB8A,
RAB8B, RABL2B, RB1CC1, RFX2, RFX3, RILPL1, RILPL2, RNF103-CHMP3, RPGR, RUFY4, SCLT1, SEPTIN2, SEPTIN7, SNAP29, SNF8, SNX10, SPAG16, SQSTM1, SRPX, SSX2IP, STAM, STAM2, STING1, STK36, STX12,
STX7, SYNPO, TBC1D31, TCTN1, TCTN2, TCTN3, TEKT1, TEKT2, TEKT3, TEKT4, TEKT5, TMEM107, TMEM138, TMEM17, TMEM216, TMEM231, TMEM237, TMEM41B, TMEM67, TOGARAM1, TP53INP1, TP53INP2, TRAF6, TRAPPC14, TRIM32,
TSG101, TTBK2, TTC21B, TTC39C, TTC8, TTLL3, TXNDC15, UBAP1, UBQLN1, UBQLN2, UBXN10, UBXN2A, UBXN2B, ULK1, ULK2, ULK3, UNC119B, USP9X, VMP1, VPS25, VPS28, VPS36, VPS37A, VPS37B, VPS37C,
VPS37D, VPS4A, VPS4B, VTA1, WBP2NL, WDPCP, WDR11, WDR19, WDR35, WDR45, WDR45B, WDR90, WEE2, WIPI1, WIPI2, WNK1, WNK3, YTHDF1, YTHDF2, YTHDF3, ZAR1, ZNF367

Set: organelle assembly
The aggregation, arrangement and bonding together of a set of components to form an organelle. An organelle is an organized structure of distinctive morphology and function. Includes the nucleus, mitochondria, plastids, vacuoles, vesicles, ribosomes and the cytoskeleton. Excludes the plasma membrane. (Gene Ontology, GO_0070925)
Link: http://amigo.geneontology.org/amigo/term/GO:0070925
